Alcohol-related disorders
Homo sapiens, Enrichr library PheWeb 2019

Set type: genes mapped to variants associated with a trait
Resource: http://pheweb.sph.umich.edu/

Genes (15):
- IRX4 (iroquois homeobox 4)
- HAAO (3-hydroxyanthranilate 3,4-dioxygenase)
- SEC63 (SEC63 protein translocation regulator)
- CRIM1 (cysteine rich transmembrane BMP regulator 1)
- INCENP (inner centromere protein)
- SPRY1 (sprouty RTK signaling antagonist 1)
- XIRP2 (xin actin binding repeat containing 2)
- SEMA3D (semaphorin 3D)
- STARD13 (StAR related lipid transfer domain containing 13)
- ARSL (arylsulfatase L)
- ZBTB40 (zinc finger and BTB domain containing 40)
- SLC19A3 (solute carrier family 19 member 3)
- TNPO3 (transportin 3)
- PCED1B (PC-esterase domain containing 1B)
- ATP8A2 (ATPase phospholipid transporting 8A2)
